Gene list: BL6872 (ALMS1)
Species: Homo sapiens
Database: Harmonizome dataset NURSA Protein Complexes
Set type: protein complex
Association: protein-protein complex associations by identification of protein in complex recovered using IP-MS
Measurement: protein complex by immuno-precipitation followed by mass spectrometry

Genes (247):
TUBB7P, RXRB, DSP, GAPDH, BASP1, HSPB1, ACTC1, TRIM28, C4B, NUMA1, CASP5, ALDOA, SF3B3, MKI67, PLOD1, CNOT7, SP1, AMPD2, DDIT4, RBBP7, TPD52L2, ACTG1, KIF22, DDX3Y, GATAD2B,
NONO, XPO1, PCBP1, PIAS1, POU2F3, LDHA, PRKDC, HK1, PML, EEF1A1, HSPA6, RFC4, HDAC3, PKP3, SFPQ, API5, FIP1L1, HDLBP, CCT2, ANKRD62, PRPF8, DDX17, RUVBL1, MYO1C, HNRNPA2B1,
KHDRBS1, TBC1D4, POLR1A, HSPA1B, EXO1, MED1, RFC1, NOP9, PHGDH, ACTL6A, DDX19A, BTBD8, TUBB3, TBL3, MAD1L1, TUBGCP2, GIGYF2, FASN, DNM3, TRAFD1, PCBP3, UBTF, TUBA1C, TARDBP, ANLN,
SLC3A2, HNRNPA1, RPL38, TRIP13, TAF6, RBM25, DCD, SCYL2, TDRD6, PFKP, LIMCH1, PRDX2, HNRNPM, LMO7, NOP56, RPRD2, HNRNPF, RBM10, PCBP2, MSH3, STOM, ALMS1, CNOT1, HSPA5, NAT10,
RALGAPA2, FOXK1, TUBA1B, HNRNPR, KPNA2, KIF23, ACTB, RACGAP1, ARHGEF2, KIF2C, YWHAG, MTREX, RAD51D, PRPF6, ATP6V1D, TUBGCP3, RIF1, RECQL, TOP2A, FBLN1, PARP1, HLTF, CHD8, SHOC1, DARS2,
ELF1, RBM14, DDX52, MED14, TFE3, RAB1A, RAVER1, MED29, MYO18A, TOR2A, TUBG2, HSPA1L, SEPTIN9, MATR3, CCAR2, LMNA, AHNAK, NACA, TUBB4B, TUBA3E, BRMS1, NUP153, TMPO, SIN3A, SAP130,
EIF4A3, HELLS, RFC2, LRRN1, XRCC6, TCOF1, HSPA2, MED4, HSPA8, CHMP4B, ATL3, DDX39A, POLDIP3, TPX2, CCDC157, NOLC1, TUBB, CEP170B, SUDS3, EEF2, KPNB1, RUVBL2, MED23, WDR62, CHERP,
ZNF148, MSH2, HSP90AB1, TPM2, GTSE1, CNOT9, SMC1A, DNM2, DDX5, RYR2, KIFC1, CPSF1, RFC3, HNRNPU, ARID4B, PDCD10, ARHGEF12, MORC4, TYRP1, CALM1, PDCD6IP, EPPK1, RAD50, HCFC1, TNPO1,
CTTN, NUP107, ALPI, BUB3, MED12, MTA2, ZNF395, GTF2I, SPACA7, MED15, HDAC1, CEP170, EIF4A2, ECT2, RPN1, DDB1, NEDD1, SMARCC1, WRNIP1, NFX1, HSP90B1, ANXA2, CCT5, MSH6, MYH9,
RANGAP1, BTNL8, TUBB6, EEF1A2, CSTA, VIM, TPM4, SCAF8, CTSC, MED9, HNRNPK, TPM3, ALYREF, TUBB2A, HSP90AA1, ELOA, GATAD2A, NECAB2, TOP1, PTBP1, ACTG2, GTF2H4
